C-X-3-C motif chemokine receptors (CX3CR)
Homo sapiens, HGNC gene groups

References: PMID:21295066, PMID:24218476.

Identifier: HGNC group 1093
Parent terms: subgroup of Chemokine receptors

Members (1):
- CX3CR1 (C-X3-C motif chemokine receptor 1)
